# SP1 (Sp1 transcription factor) (part 5 of 9)

Organism: Homo sapiens
Source: UniBind robust binding sites
Method: ChIP-seq peaks with a well-placed motif match, within 1000 bases of a transcription start site; from most of the collection's experiments

Genes with a site, most supported first, continued:
ENSG00000283782, GDF9, UQCRQ, HSPA9, EIF4EBP3, SRA1, IK, NDUFA2, MIR3655, PCDH1, SPRY4, LINC01844, NR3C1, YIPF5, FBXO38, ENSG00000247199, GRPEL2, ENSG00000285736, SMIM3, ANXA6, AC008641.1, SLC36A1, MFAP3, FAM114A2, HAND1,
ADAM19, THG1L, RNF145, AC134043.2, SFXN1, UNC5A, PRR7, ENSG00000246334, ENSG00000248996, FAM193B, ENSG00000272459, LINC00847, HEIH, TRIM7, PXDC1, FAM50B, PRP4K, AL138831.1, AL139095.5, DSP, DSP-AS1, ELOVL2, ELOVL2-AS1, GFOD1, ATXN1,
H4C1, H4C4, LINC00240, ENSG00000226314, PGBD1, ENSG00000225173, HLA-F, ENSG00000225864, ENSG00000176998, HLA-V, MDC1, IER3, DDR1, GTF2H4, ENSG00000288473, VARS2, HLA-C, ENSG00000288813, APOM, BAG6, ENSG00000263020, ABHD16A, LSM2, ENSG00000289637, EHMT2,
WHR1, DXO, PRRT1, RNF5, PBX2, AL645941.3, RING1, ENSG00000288751, B3GALT4, TAPBP, DAXX, ITPR3, NUDT3, CPNE5, BTBD9, KIF6, OARD1, TAF8, GNMT, SRF, DLK2, YIPF3, LOC730101, LRRC1, ENSG00000231441,
PHF3, SDHAF4, MYO6, LCA5, AL391840.3, IBTK, SRSF12, GPR63, NDUFAF4, KLHL32, FAXC, CD24, SMPD2, PPIL6, RPF2, REV3L, TRAF3IP2-AS1, HDAC2, ENSG00000228624, KPNA5, SERINC1, ENSG00000279114, TRMT11, TMEM200A, HBS1L,
LOC124901405, LOC124900217, ENSG00000234147, ADGRG6, ENSG00000229017, UTRN, EPM2A, AL023806.1, STXBP5, TIAM2, ZDHHC14, TBP, LINC03014, LINC03015, LOC105375118, DNAAF5, AC073957.2, TMEM184A, ELFN1-AS1, MAD1L1, ENSG00000290091, FBXL18, ZDHHC4, ICA1, ENSG00000229970,
ENSG00000244239, PHF14, HDAC9, ENSG00000105889, TRA2A, HOXA1, HOTAIRM1, ENSG00000276528, HOXA10, JAZF1, ENSG00000234336, GGCT, MINDY4, ENSG00000237004, ENSG00000287249, SEPTIN7-DT, EPDR1, GCK, NACAD, IGFBP3, C7orf57, COBL, SEC61G, SEC61G-DT, EGFR,
ENSG00000280890, VOPP1, SUMF2, CHCHD2, ZNF273, ENSG00000289108, ENSG00000272693, AUTS2, ENSG00000225969, RCC1L, CACNA2D1, FAM133B, PDK4, ENSG00000284707, TMEM130, ARPC1A, ENSG00000284292, LOC105375421, ZNF655, ENSG00000272647, ZSCAN25, PCOLCE-AS1, ALKBH4, LRWD1, MIR5090,
ORC5, KMT2E, ENSG00000239569, PRKAR2B, FOXP2, MDFIC, MET, CADPS2, ENSG00000242588, ENSG00000273270, IRF5, CEP41, KLF14, PODXL, EXOC4, CNOT4, SLC13A4, FMC1, FMC1-LUC7L2, TBXAS1, HIPK2, NDUFB2-AS1, ZNF212, CDK5, GBX1,
FABP5P3, NOM1, DNAJB6, DYNC2I1, CLN8-AS1, AGPAT5, ENSG00000249898, ENSG00000248538, MSRA, ENSG00000260093, AC034111.2, XKR6, MTMR9, AF131216.4, TDH-AS1, GATA4, CTSB, FAM86B2, TUSC3, SLC7A2, MTUS1, MTUS1-DT, PCM1, PSD3, XPO7,
HRURF, BMP1, BIN3, TNFRSF10B, TNFRSF10B-AS1, TNFRSF10A, TNFRSF10A-DT, CLU, RBPMS, RBPMS-AS1, UBXN8, NRG1, NSD3, AC087623.2, TACC1, PLEKHA2, ANK1, ENSG00000289514, VDAC3, CEBPD, CA8, CHD7, MTFR1, TCF24, MSC,
MSC-AS1, JPH1, ZBTB10, AC009812.1, ZNF704, PAG1, ENSG00000290914, NBN, DECR1, C8orf88, ESRP1, SDC2, MATN2, FBXO43, CTHRC1, ENSG00000253477, TMEM74, NUDCD1, ENY2, FBXO32, ASAP1, KHDRBS3, TRAPPC9, PTK2, ZNF623,
MIR4664, EPPK1, OPLAH, CATSPERQ, ZNG1A, PLPP6, ENSG00000215237, ENSG00000291185, RPS6, CDKN2B, NDUFB6, SMU1, AQP3, DCAF12, PIGO, PIGO-AS1, RNA5SP283, LINC01410, AL512625.3, FXN, ENSG00000285130, C9orf40, PRUNE2, IDNK, UBQLN1,
UBQLN1-AS1, GKAP1, LOC124900638, QNG1, DAPK1, GADD45G, ROR2, FAM120A, PCAT7, TRIM14, GALNT12, LOC124902229, MSANTD3, TMEFF1, RNF20, SMC2, TMEM38B, DNAJC25, DNAJC25-GNG10, LRRC37A5P, ZFP37, PRPF4, CDC26, BSPRY, TMEM268,
CDK5RAP2, DAB2IP, RBM18, MRRF, LHX2, OLFML2A, WDR38, LMX1B, LMX1B-DT, ZNF79, AK1, ST6GALNAC6-1, KYAT1, LOC124900275, EXOSC2, NUP214, FAM78A, AL157938.4, ENSG00000289000, GBGT1, ENSG00000285245, PPP1R26, NACC2, GPSM1, DKFZP434A062,
EGFL7, RABL6, CLIC3, ABCA2, NPDC1, UAP1L1, MIR3621, TMEM203, NDOR1, TOR4A, CACNA1B, PNPLA4, MSL3, ENSG00000282840, PIR, ZRSR2, SCML2, MAP3K15, ZFX, ZFX-AS1, AL121578.3, SRPX, DDX3X, FUNDC1, GRIPAP1,
WDR45, CCDC22, CLCN5, VCF2, UBQLN2, LAS1L, SNX12, TAF1, RPS4X, RLIM, TAF9B, SYTL4, CSTF2, TIMM8A, MORF4L2, ENSG00000231154, TSC22D3, ALG13, SLC25A43, UBE2A, SOWAHD, RNF113A, NDUFA1, MEMO1P4, XIAP,
SMARCA1, OCRL, UTP14A, ENSG00000235189, ELF4, SLC25A14, FIRRE, MMGT1, MAP7D3, ATP11C, TMEM185A, HMGB3, ENSG00000260081, CCNQ, IDH3G, SSR4, TAFAZZIN, VBP1, VAMP7, ENSG00000217801, AL645608.8, DVL1, MXRA8, MRPL20, ATAD3A,
SSU72, SSU72-AS1, CDK11A, ENSG00000227775, ENSG00000290854, CFAP74, PRDM16, WRAP73, LRRC47, CHD5, DNAJC11, PARK7, TMEM274P, RBP7, CASZ1, EXOSC10, ENSG00000230337, C1orf167, KAZN, PLEKHM2, TMEM82, FBLIM1, FAM131C, ENSG00000186301, CROCC,
HTR6, AL031005.2, NBPF3, ALPL, EPHB2, SRSF10, NIPAL3, NCMAP, ENSG00000264443, ENSG00000290006, GPN2, ENSG00000229388, LINC01778, SDC3, PUM1, HCRTR1, ADGRB2, SYNC, ZNF362, OSCP1, DNALI1, ENSG00000237749, UTP11, YBX1, ZNF691,
ZNF691-DT, PTPRF, DYNLT4, ENSG00000226499, TTC39A-AS1, TXNDC12, ZFYVE9, TMEM61, LOC105378736, CYP2J2, ENSG00000288804, LRRC40, CRYZ, TYW3, TTLL7, SAMD13, ENSG00000289881, LPAR3, DNTTIP2, SLC35A3, AC118553.1, ENSG00000283761, TRMT13, SASS6, GSTM2,
CSF1, WDR77, ATP5PB, RSBN1, AL137856.1, MAN1A2, NBPF26, NOTCH2NLR, AC243547.2, RNVU1-2, MIR6077, ENSG00000286185, NOTCH2NLC, LINC00869, H2BC21, H2AC20, MTMR11, CIART, ENSG00000289041, VPS72, CELF3, C2CD4D, AL450992.1, S100A11, S100A6,
S100A2, NPR1, DENND4B, ENSG00000289935, CREB3L4, HAX1, CHRNB2, LOC107985206, MIR4258, MUC1, ENTREP3, DAP3, YY1AP1, RXFP4, ENSG00000289593, ETV3, KIRREL1, AIM2, CFAP45, MIR4259, ENSG00000287040, ENSG00000228917, NDUFS2, SDHC, MAEL,
ILDR2, CD247, C1orf220, TOR3A, ZBTB41, ENSG00000290127, DENND1B, LHX9, INAVA, LAD1, AC119427.1, CSRP1, CSRP1-AS1, ADORA1, ENSG00000234775, SOX13, PIK3C2B, LRRN2, NFASC, AC096675.1, CR2, PLXNA2, SERTAD4, ENSG00000203706, KCTD3,
CAPN2, CNIH4, TMEM63A, WNT3A, GJC2, SPRTN, EXOC8, KCNK1, SLC35F3, EDARADD, LGALS8, LGALS8-AS1, ZMYND11, DIP2C, AKR1E2, AL390294.1, PROSER2, CAMK1D, BEND7, ENSG00000227175, AL158211.3, PIP4K2A, PDSS1, SELENOOLP, ENSG00000279212,
ODAD2, ENSG00000254635, AL359546.1, ZEB1, ZEB1-AS1, CUL2, HSD17B7P2, LINC00839, ZNF33B, LOC105378268, CSGALNACT2, CSGALNACT2-DT, RASGEF1A, ALOX5, CHAT, SLC18A3, ANK3, CTNNA3, CCAR1, STOX1, KIFBP, AIFM2, USP54, AC073389.1, CHCHD1,
ENSG00000288823, DUSP13B, AC010997.3, ZNF503, ZNF503-AS2, DLG5, ENSG00000233871, WAPL, WAPL-DT, FAS, ACTA2, TNKS2, TNKS2-DT, FGFBP3-AS1, CPEB3, MARCHF5, SLC35G1, LOC112268065, FRAT1, LOXL4, NDUFB8, ENSG00000255339, ENSG00000234699, SLK, ENSG00000289744,
ITPRIP, AFAP1L2, LOC101927692, FHIP2A, GFRA1, EMX2, ENSG00000227307, FAM24B, C10orf88B, ABRAXAS2, PTPRE, PWWP2B, CFAP46, MIR6743, B4GALNT4, SIGIRR, CRACR2B, AP2A2, DUSP8, KRTAP5-AS1, AC090587.2, TRIM21, ENSG00000291144, APBB1, TUB,
IPO7, CTR9, ZBED5, ZBED5-AS1, ENSG00000286959, RASSF10, PLEKHA7, FANCF, LGR4-AS1, ELP4, IMMP1L, WT1-AS, WT1, PRRG4, CAPRIN1, LOC101929918, TSPAN18, PHF21A, CREB3L1, LRP4, CSTPP1, ACP2, SSRP1, MIR130AHG, FAM111A,
DAGLA, BEST1, HNRNPUL2-BSCL2, TTC9C, ENSG00000278050, RNASEH2C, AP001107.2, CNIH2, ENSG00000245156, RIN1, NPAS4, RHOD, ENSG00000254610, ENSG00000290995, KMT5B, IGHMBP2, MRPL21, NUMA1, LRRC51, LRTOMT, PHOX2A, POLD3, SERPINH1, ENSG00000255326, EMSY,
ALG8, KCTD21-AS1, GAB2, RAB30, TMEM126A, PRSS23, TAF1D, BKGD, ENSG00000284057, SRSF8, MTMR2, ARHGAP42, ARHGAP42-AS1, CFAP300, ELMOD1, ZC3H12C, ARHGAP20, TIMM8B, SDHD, ENSG00000255292, FXYD6, FXYD6-FXYD2, SCN4B, UBE4A, MCAM,
C1QTNF5, NECTIN1, ENSG00000254854, OAF, TLCD5, ARHGEF12, GRIK4, MIR100HG, JHY, BSX, CLMP, FYRD1, ESAM, TIRAP, PRDM10-DT, ENSG00000291189, P3H3, MIR200CHG, C1RL, C1RL-AS1, AC018653.3, SLC2A3, PHC1, AC006581.2, SMIM10L1,
AC134349.1, ETV6, GRIN2B, ENSG00000256879, PYROXD1, FAR2, DDX11, DDX11-AS1, ENSG00000291250, FLJ13224, DENND5B, TMEM117, DBX2, ENSG00000257319, PLEKHA8P1, ANO6, AMIGO2, PCED1B, DDX23, WNT1, BCDIN3D, AQP6, RACGAP1, FIGNL2-DT, KRT80,
ATP5MC2, PDE1B, GDF11, MBD6, DCTN2, SLC16A7, MIRLET7I, LINC01465, MIRLET7IHG, AC048341.2, WIF1, HMGA2, ENSG00000225422, DYRK2, THAP2, ENSG00000257839, TMCC3, C12orf42, PWP1, FOXN4, GIT2, ANKRD13A, ENSG00000280426, C12orf76, HVCN1,
NAA25, HRK, RNF10, LOC128071547, ENSG00000279001, ENSG00000256742, BRI3BP, ENSG00000249345, AC079949.1, AC079949.5, ADGRD1, ENSG00000279283, ENSG00000256943, PSPC1, GJB2, EEF1AKMT1, ENSG00000289860, MTMR6, ENSG00000289302, BRCA2, ZAR1L, SMAD9, UFM1, LINC00571, COG6,
SUGT1P3, NAA16, CCDC122, LACC1, RUBCNL, ITM2B, NEK5, LOC101929657, NEK3, THSD1, VPS36, LMO7, LMO7-AS1, KCTD12, AC000403.1, OBI1, DZIP1, FARP1, STK24, ENSG00000224418, SLC15A1, DOCK9, ZIC5, LIG4, ATP11A,
ENSG00000274922, ADPRHL1, OSGEP, APEX1, METTL17, AL161668.4, TMEM253, SALL2, REM2, SLC7A8, EFS, DHRS4L1, TM9SF1, ENSG00000288820, CHMP4A, ENSG00000254692, MDP1, ENSG00000260669, HECTD1, NUBPL, ENSG00000257155, MIPOL1, MIA2, MIA2-AS1, MIS18BP1,
RPS29, SAV1, ENSG00000289866, PELI2, AL138995.1, DACT1, PCNX4, PCNX4-DT, C14orf39, PRKCH, PLEK2, TTC9, TTC9-DT, ENSG00000259115, ACOT6, DNAL1, BBOF1, ENTPD5, SYNDIG1L, YLPM1, ZC2HC1C, JDP2, ENSG00000259319, FLVCR2, TGFB3,
AF111169.2, TTC7B, GPR68, CCDC88C, CPSF2, NDUFB1, AL132642.1, CLMN, LINC02292, SYNE3, SYNE3-AS1, PAPOLA, ENSG00000260806, DEGS2, MIR4309, TRMT61A, ENSG00000260285, ASPG, TMEM121, GABRB3, WHAMMP4, ENSG00000289083, ENSG00000289397, FAN1, CHRNA7,
GOLGA8B, ENSG00000137843, KNSTRN, IVD, SNAP23, ENSG00000260282, MAPDA, LCMT2, B2M, PATL2, DUOXA1, AC051619.6, SQOR, SLC27A2, GABPB1, ENSG00000244879, GABPB1-IT1, DMXL2, AC026770.1, MYO5A, ARPP19, ONECUT1, PYGO1, ENSG00000285805, PRTG,
CGNL1, RORA, AC009560.1, DAPK2, ZNF609, ANKDD1A, HACD3, SNAPC5, MIR4512, CORO2B, BBS4, HIGD2B, HCN4, LOXL1-AS1, CYP1A1, CSK, CPLX3, TMEM266, ABHD17C, CEMIP, ISG20, HAPLN3, FANCI, ENSG00000279708, ARPIN,
ARPIN-AP3S2, ZNF710, FURIN, MAN2A2, ENSG00000251209, AC024651.2, FAM169BP, LUNAR1, NPRL3, WDR24, UQCC4, NDUFB10, SYNGR3, AC005606.2, NHERF2, PKD1-AS1, CASKIN1, PRSS27, LOC101929566, TIGD7, ZNF75A, ZNF597, MGRN1, LITAF, ABCC1,
XYLT1, RPS15A, VPS35L, SDR42E2, SMG1P1, RRN3P3, ENSG00000291060, USP31, COG7, LOC124903667, CLN3, TLCD3B, ENSG00000261416, ZNF689, ENSG00000289491, ENSG00000260899, TMEM265, ENSG00000280160, AC026471.3, ZNF423, BRD7, AC007493.2, NLRC5, CPNE2, ADGRG1,
ENSG00000260851, CKLF, CKLF-CMTM1, NAE1, ELMO3, ESRP2, CALB2, MARVELD3, ZFHX3, CHST6, NECAB2, ATP2C2, CLMB, FOXF1, FOXC2, AC126696.1, MIR5189, IL17C, ENSG00000256982, CPNE7, MC1R, CENPBD1P, AFG3L1P, GLOD4, MRM3,
TSR1, ENSG00000289388, HASPIN, ZZEF1, ANKFY1, CXCL16, ZMYND15, PSMB6, RNF167, SLC25A11, ZNF232, PITPNM3, ENSG00000262302, SENP3, TP53, ENSG00000280046, KCNAB3, ENSG00000279174, DNAH9, TVP23C, TVP23C-CDRT4, CENPV, TRPV2, MYO15A, ALDH3A1,
NATD1, TNFAIP1, IFT20, AC010761.6, ERAL1, ANKRD13B, AC023389.1, MIR193A, RHOT1, LNCMB1, RHBDL3, ENSG00000287506, SLFN5, AC022916.1, ENSG00000289211, SLFN11, ENSG00000267312, PEX12, RDM1, PSMB3, RPL19, CDK12, PNMT, IGFBP4, KRT19,
DNAJC7, ZNF385C, KAT2A, GHDC, COASY, WNK4, TMEM106A, RNU2-4P, TMEM101, HROB, MEIOC, ADAM11, GJC1, PLEKHM1, WNT9B, HOXB-AS1, ENSG00000244649, LINC03057, HOXB13, AC091180.5, AC009720.1, RSAD1, MSI2, ENSG00000286732, AC015813.4,
RNF43, ENSG00000285897, SEPTIN4, LOC100996660, AC025048.7, TBX2, ENSG00000267280, LINC02875, TCAM1P, PRKCA, C17orf58, SLC16A6, ARSG, RPL38, BTBD17, SLC25A19, EVPL, PRCD, ST6GALNAC2, SNHG20, SCARNA16, MIR6516, ENSG00000267432, TIMP2, AC100791.2,
ENDOV, RNF213-AS1, ENSG00000185168, MILIP, FN3K, ENOSF1, LINC00667, ENSG00000264575, AP001496.2, RAB31, CEP76, LDLRAD4, GREB1L-DT, ANKRD29, TTC39C, CDH2, DSC2, ENSG00000265888, GAREM1, LOC112268208, PIK3C3, SMAD7, DYM, SKA1, LOC105372126,
BCL2, SOCS6, HSBP1L1, TPGS1, ENSG00000266933, PALM, MISP, PRTN3, WDR18, AC004528.1, CBARP, ENSG00000267778, EFNA2, NDUFS7, ENSG00000248015, DIRAS1, AC006538.4, NCLN, LOC105372244, NMRK2, EBI3, FEM1A, AC005523.1, CLPP, AC011491.3,
C3, GPR108, ZNF121, ICAM4-AS1, QTRT1, YIPF2, TIMM29, EPOR, ELAVL3, ZNF491, AC008543.5, ENSG00000257355, ZNF878, ZNF844, ENSG00000214189, ENSG00000290812, ENSG00000213297, ZNF625, ZNF442, GET3, NFIX, LYL1, PODNL1, MISP3, LOC124904642,
AC011509.3, CYP4F12, FAM32A, BABAM1, ENSG00000269307, ANKLE1, AC010319.5, B3GNT3, GDF15, MIR3189, CRLF1, TM6SF2, ENSG00000267629, ZNF682, ZNF431, ZNF43, ZNF730, ZNF254, VSTM2B, ZNF536, ENSG00000267662, KCTD15, SCN1B, DMKN, KIRREL2,
SYNE4, ENSG00000279504, ZFP14, AC092295.1, ZNF260, ZNF567, ENSG00000225975, ZNF383, ZNF875, ZNF540, PPP1R14A, KCNK6, ENSG00000269547, B3GNT8, DMRTC2, LYPD4, TMEM145, ZNF428, ZNF223, ZNF234, ENSG00000289428, PVR, MIR8085, CBLC, POLR1G,
GPR4, FOXA3, ZC3H4, LOC124904731, NOP53, FUT2, IZUMO1, BAX, KCNA7, AC011495.3, CPT1C, TSKS, FUZ, MED25, ENSG00000287001, LRRC4B, SHANK1, ENSG00000269388, ZNF613, ZNF610, ZNF347, ZNF677, PPP1R12C, AC010327.8, DNAAF3-AS1,
SSC5D, CCDC106, ZSCAN5A-AS1, ZNF71, ZIM2-AS1, ZNF549, ZNF530, RNF225, UBE2M, ADI1, LOC124907725, IAH1, FLJ33534, CIMIP5, LRATD1, MYCNOS, CYRIA, MATN3, ENSG00000290108, GAREM2, TMEM214, SLC30A3, ZNF513, KRTCAP3, LINC01460,
CLIP4, LCLAT1, DPY30, ENSG00000288937, SLC30A6, SLC30A6-DT, LTBP1, CRIM1, CRIM1-DT, EIF2AK2, SULT6B1, CEBPZOS, PRKCE, RHOQ, ATP6V1E2, STON1-GTF2A1L, STON1, NRXN1, RPS27A, CLHC1, MTIF2, CCDC85A, MDH1, WDPCP, ENSG00000288986,
NFU1, DYSF, SFXN5, MOGS, AC005041.5, LBX2, LBX2-AS1, TLX2, RETSAT, ELMOD3, CHMP3, RMND5A, CD8A, RNU2-63P, LOC105374852, KRCC1, ASTL, DUSP2, NEURL3, ANKRD36B, NPAS2, SLC9A2, TSLIG2, ENSG00000272994, ACOXL,
ZC3H8, CCDC93, ENSG00000279227, CYP27C1, ERCC3, AC068282.1, IWS1, AMMECR1L, AC012306.2, LINC01856, LINC03124, RAB3GAP1, UBXN4, CXCR4, RND3, CACNB4, AC079790.1, STAM2, AC079790.2, RPRM, ACVR1C, COBLL1, SP5, LINC01124, TLK1,
DYNC1I2, MAP3K20, CHN1, LNPK, HOXD8, SESTD1, NCKAP1, ITGAV, GULP1, WDR75, ENSG00000288866, SLC40A1, AKAP19, MFSD6, HECW2, GTF3C3, SATB2, TYW5, MAIP1, CFLAR, NOP58, ICA1L, UNC80, ERBB4, SPAG16,
ENSG00000196096, XRCC5, MARCHF4, TNS1, CATIP-AS1, ENSG00000288819, LINC01494, ENSG00000232789, SPEG, INHA, SLC4A3, AP1S3, RHBDD1, ENSG00000290086, DNER, ENSG00000235013, PSMD1, B3GNT7, ENSG00000289018, PDE6D, AC068134.2, NGEF, SH3BP4, MLPH, ENSG00000289261,
RAB17, RAB17-DT, ERFE, LINC02610, AC012485.1, RNPEPL1, ENSG00000235151, NRSN2, TRIB3, TMEM74B, FKBP1A, ENSG00000274322, MIR6869, PDYN-AS1, EBF4, BTBD3, ISM1, RBBP9, SMIM26, ENSG00000284776, NAA20, FOXA2, ZNF337, TM9SF4, EIF2S2,
ITCH, ENSG00000289720, EDEM2, PROCR, AL356652.1, RBM39, ENSG00000289872, SCAND1, MYL9, BLCAP, AL109614.1, RALGAPB, ARHGAP40, DBNDD2, CDH22, TP53RK, ENSG00000271784, SULF2, LINC01273, NFATC2, AURKA, CSTF1, BMP7, LOC112268270, GNAS-AS1,
SYCP2, AL117379.1, SLC17A9, MIR124-3, TNFRSF6B, ZBTB46, SOX18, RNA5-8SN2, APP, APP-DT, ADAMTS1, HEMK2, USP16, AF129075.2, CCT8, OLIG2, ENSG00000159216, AP001432.1, ENSG00000205622, C2CD2, PDE9A, WDR4, PWP2, GATD3, DNMT3L,
ENSG00000289511, BID, MICAL3, DGCR5, RTN4R, ENSG00000285314, TMEM191C, PRAME, SUSD2, GRK3, GRK3-AS1, HSCB, CHEK2, XBP1, Z93930.2, EMID1, LOC102723305, THOC5, PES1, YWHAH-AS1, Z82244.2, MFNG, EIF3L, CBY1, FAM227A,
NPTXR, AL031590.1, LOC124905119, SYNGR1, TAB1, C22orf46P, LOC101927344, A4GALT, MCAT, SULT4A1, ARHGAP8, CELSR1, LINC00898, EPIC1, MOV10L1, PLXNB2, TYMP, ENSG00000144455, LMCD1, CAMK1, IL17RC, ENSG00000288550, PRRT3-AS1, FANCD2, ENSG00000291078,
ENSG00000287964, VGLL4, TSEN2, ENSG00000223398, AC090952.2, UBE2E1, RARB, TGFBR2, MLH1, EPM2AIP1, VILL, MYRIP, POMGNT2, ABHD5, CDCP1, PTH1R, MYL3, PLXNB1, UQCRC1, BSN, BSN-DT, MST1R, AC105935.1, CACNA2D2, GRM2,
SFMBT1, ENSG00000280417, ARF4, ENSG00000272146, PXK, CFAP20DC, ENSG00000243295, THOC7, ENSG00000241622, RIOX2, AC026100.1, ST3GAL6, ENSG00000239445, TRMT10C, BBX, PLCXD2, BOC, GRAMD1C, COX17, FSTL1, SNX4, MIR6825, PODXL2, EFCAB12, NUDT16L2P,
SRPRB, MRPS22, GK5, PAQR9, PAQR9-AS1, U2SURP, U2SURP-AS1, PLOD2, PLSCR1, MED12L, SHOX2, RSRC1, ENSG00000206120, ACTRT3, AC078802.1, GPR160, SOX2-OT, AC131235.3, EIF2B5, ENSG00000272721, THPO, CHRD, EHHADH, MIR5588, FGF12-AS2,
LINC02026, SDHAP2, AC233280.1, SDHAP1, ENSG00000232065, MELTF-AS1, ZNF141, AC079140.6, ENSG00000248564, PIGG, DOK7, ADRA2C, STK32B, CRMP1, ENSG00000287786, PPP2R2C, MRFAP1L2, LINC02481, ENSG00000250613, ENSG00000287778, HS3ST1, ENSG00000246095, SEL1L3, ARAP2, ARAP2-AS1,
N4BP2, RBM47, UCHL1-DT, GNPDA2, NFXL1, LNX1-AS2, KIT, ENSG00000272969, SLC4A4, ANKRD17-DT, CXCL2, ENSG00000289241, BTC, PARM1, SDAD1, FAM47E-STBD1, SOWAHB, GPAT3, NAP1L5, GPRIN3, SNCA-AS1, SMARCAD1, SMARCAD1-DT, NFKB1, CXXC4,
NPNT, RPL34, RPL34-DT, UGT8, PRDM5, AFG2A, NUDT6, FAT4, NOCT, ENSG00000145391, MAML3, CLGN, RNF150, ARHGAP10, ENSG00000287292, FHDC1, PLRG1, PDGFC, ENSG00000250622, FNIP2, NAF1, AADAT, FBXO8, CEP44, TRAPPC11,
RWDD4, CENPU, FAM149A, PLEKHG4B, EXOC3, ENSG00000221990, AC116351.2, CLPTM1L, ENSG00000286388, ENSG00000271119, ENSG00000291055, CCT5, ATPSCKMT, RETREG1, AC022113.1, GOLPH3, ENSG00000272086, NPR3, NIPBL, NIPBL-DT, OSMR, ENSG00000249740, GHR, PAIP1, MOCS2,
MOCS2-DT, FST, CCNO, SREK1, AC025442.1, ENSG00000229666, SLC30A5, ZBED3, ZBED3-AS1, PDE8B, ARSB, TENT2, ZFYVE16, ENSG00000289317, ANKRD34B, AC026726.1, VCAN, MEF2C-AS1, AC123595.1, NR2F1-AS1, SLCO4C1, FBXL17, ENSG00000286503, FER, TSLP,
KCNN2, ENSG00000249996, FBN2, HINT1, ACSL6, ENSG00000231585, ENSG00000281938, KIF3A, CCNI2, SEPTIN8, C5orf24, TXNDC15, MACROH2A1, AC026691.1, NEUROG1, VTRNA2-1, Vault-3, REEP2, PSD2-AS1, PSD2, HARS2, HARS1, PCDHAC2, AC010223.1, STK32A,
ENSG00000250343, AFAP1L1, ARSI, ENSG00000254333, DCTN4, GALNT10, CCNJL, ENSG00000253978, WWC1, SH3PXD2B, NKX2-5, STC2, DRD1, AC139493.2, CDHR2, GPRIN1, SNCB, LMAN2, TMED9, ZNF354C, TBC1D9B, RASGEF1C, FOXQ1, TUBB2B, ENSG00000270504,
RREB1, RIOK1, CAGE1, TFAP2A, PAK1IP1, C6orf52, SYCP2L, CD83, ENSG00000229931, LNC-LBCS, ENSG00000289981, SOX4, KIAA0319, H4C2, HMGN4, H2BC11, ZNF204P, ZSCAN26, ENSG00000276302, AL645939.4, AL645939.5, ENSG00000227262, HLA-K, HLA-A, ENSG00000227766,
POU5F1, HCG27, AL662844.4, ENSG00000229836, HLA-B, FKBPL, PSMB8-AS1, PSMB8, UQCC2, BLTP3A, RPL10A, MAPK14, PPIL1, MRPS10, BICRAL, CNPY3, ENSG00000287825, TTBK1, TMEM151B, RUNX2, ENSG00000216775, TMEM14A, GSTA4, RN7SK, LRRC1-DT,
SACK1B, KHDRBS2, KHDC1, COL12A1, HMGN3-AS1, ENSG00000286875, UBE2J1, RRAGD, MDN1, BACH2, ENSG00000260271, COQ3, GRIK2, PREP, ENSG00000286084, RTN4IP1, QRSL1, SOBP, SLC60A2, SLC60A2-DT, ENSG00000289198, MARCKS, TSPYL1, SMPDL3A, RNF217,
TPD52L1, HINT3, ECHDC1, ARHGAP18, SAMD3, ENSG00000223586, MTFR2, ARFGEF3, HIVEP2, PHACTR2, SF3B5, TAB2, RAET1G, PLEKHG1, ZBTB2, RGS17, SNX9, SYNJ2, AGPAT4, ENSG00000226445, AL009176.1, DLL1, PSMB1, ADAP1, IQCE,
FOXK1, RBAKDN, SLC29A4, ENSG00000273084, AC073343.2, ZNF12, ENSG00000290835, ITGB8, ITGB8-AS1, SP8, FAM221A, AC006026.3, PALS2, SNX10, SNX10-AS1, HOXA-AS3, MIR196B, WIPF3, SCRN1, RP9, GLI3, LINC03211, LANCL2, ZNF107, ZNF138,
ERV3-1, CRCP, ENSG00000290090, SBDS, ENSG00000277072, ENSG00000289346, ENSG00000290833, PMS2P3, GSAP, ENSG00000273341, MAGI2-AS3, STEAP1, FZD1, LRRD1, ANKIB1, KRIT1, ENSG00000285953, ENSG00000289027, GATAD1, TMBIM7P, CDK6-AS1, CCZ1P1, BHLHA15, PMS2P1, ENSG00000272752,
ENSG00000290682, TFR2, ACHE, MUC12-AS1, MIR4285, RASA4, FAM185A, AC105052.5, NAPEPLD, SLC26A5, LAMB1, NRCAM, DNAJB9, THAP5, CAV1, CAPZA2, LSM8, FEZF1-AS1, FLNC, ATP6V1F, FLNC-AS1, NRF1, AC078846.1, ZC3HC1, CHCHD3,
RNU6-92P, KIAA1549, ZC3HAV1L, MRPS33, DENND11, FAM131B, AC073314.1, ZNF777, ATP6V0E2, ATP6V0E2-AS1, EN2-DT, EN2, TDRP, KBTBD11, KBTBD11-AS1, MCPH1, MCPH1-DT, MFHAS1, MTMR7, NAT1, SH2D4A, CSGALNACT1, FHIP2B, LGI3, PPP3CC,
SORBS3, PDLIM2, EGR3, R3HCC1, EXTL3-AS1, TEX15, ADGRA2, BRF2, DDHD2, AC084024.4, IKBKB, IKBKB-DT, HGSNAT, RGS20, XKR4-AS1, LYN, RPS20, SNORD54, ENSG00000253603, NSMAF, ADHFE1, ENSG00000285791, AC009879.4, VCPIP1, C8orf44-SGK3,
SLCO5A1, MIR5708, CHMP4C, E2F5, ENSG00000260493, AC011773.1, CA13, ENSG00000258256, RIPK2, PARAIL, CALB1, MIR378D2, RPL30, ENSG00000288752, VPS13B, VPS13B-DT, SPAG1, MAL2, HAS2-AS1, AC016405.2, PVT1, KCNQ3, DNAAF11, AC040914.1, COL22A1,
PTP4A3, ENSG00000271959, JRK, ENSG00000255050, NAPRT, ENSG00000279605, ENSG00000204791, LOC124902108, ERMP1, CCDC171, PLIN2, CDKN2A, CDKN2B-AS1, ELAVL2, TUSC1, IFT74, PLAA, GLIPR2, TOMM5, ENSG00000256966, FRMPD1, ENSG00000180071, ENSG00000204860, BX255923.1, PGM5P2,
AL512625.2, ENSG00000184523, FRG1JP, ZNG1E, PABIR1, APBA1, AL162412.1, ENSG00000203321, FRMD3, GAS1, ENSG00000287750, IARS1, ANKRD19P, LOC101929748, ENSG00000288271, PHF2, AL161729.1, TMOD1, ANP32B, ERP44, INVS, ALDOB, ENSG00000270982, ENSG00000225513, ZNF618,
COL27A1, RC3H2, MAPKAP1, PBX3, MVB12B, ANGPTL2, LRSAM1, RPL12, MIR199B, MIR3154, AL161785.2, AL353803.4, C9orf50, PRRX2, PTGES, ENSG00000224988, NCS1, FIBCD1, NTNG2, GTF3C4, DDX31, KCNT1, AJM1, PTGDS, LINC02908,
DPP7, BX255925.4, ENSG00000236017, ENSG00000289620, ENSG00000169084, ZBED1, ARSD, PRKX, STS, PUDP, MIR4767, ENSG00000285679, MID1, OFD1, TRAPPC2, GPM6B, CTPS2, EIF2S3, ARX, TMEM47, WDR13, PRAF2, ENSG00000288053, GPKOW, ENSG00000286181,
ENSG00000290184, MAGED1, GPR173, WNK3, SPIN3, ARHGEF9, LOC128031833, MSN, OPHN1, PJA1, FOXO4, NHSL2, PIN4, SLC16A2, UPRT, ATRX, PCDH19, GLA, HNRNPH2, ARMCX3, ENSG00000288597, TMSB15B, ENSG00000231728, RNF128, ENSG00000289923,
PLS3, DANT2, DOCK11, ZCCHC12, LONRF3, STAG2, ENSG00000232412, BCORL1, RAP2C, RAP2C-AS1, MBNL3, GPC4, FHL1, LDOC1, SPANXA2-OT1, MTMR1, VMA21, AF274853.1, SLC6A8, RENBP, IRAK1, MIR718, TMLHE, ENSG00000272438, KLHL17,
AL645608.1, RNF223, LINC01342, TNFRSF18, ANKRD65, TMEM240, FNDC10, ENSG00000286989, GABRD, ENSG00000289610, MMEL1, PRDM16-DT, MIR34AHG, CLSTN1, TNFRSF1B, MIR7846, HSPB7, MUL1, LINC02596, WNT4, ENSG00000285873, HTR1D, RPL11, CNKSR1, KDF1,
LOC105376892, RPA2, SMPDL3B, SERINC2, CCDC28B, LCK, AC114489.1, FNDC5, TMEM54, ENSG00000278966, DLGAP3, TFAP2E, PSMB2, AGO4, TEKT2, LOC100128093, PPIEL, ZFP69B, ZFP69B-DT, HIVEP3, RIMKLA, ENSG00000285728, C1orf210, B4GALT2, HPDL,
TRABD2B, BEND5, SCP2, TTC22, DNAJC6, ENSG00000290094, MCOLN3, AC092807.3, COL24A1, GTF2B, LRRC8C, LRRC8C-DT, ENSG00000271949, GFI1, DR1, ENSG00000223745, AC104453.1, DPH5, DPH5-DT, PRPF38B, ENSG00000290126, SYPL2, AMIGO1, SLC6A17, KCNA3,
DENND2D, ST7L, CAPZA1, BCAS2, SIKE1, AC244453.2, ENSG00000290735, RNVU1-15, RNVU1-26, ENSG00000290121, LINC01145, RNVU1-14, AC245014.3, NUDT17, TXNIP, RNVU1-6, ENSG00000233396, AC239799.2, NOTCH2NLA, NBPF12, NBPF11, RNVU1-22, RNVU1-1, RNVU1-3, ENSG00000274020,
ENSG00000280649, ENSG00000285062, NOTCH2NLB, ENSG00000206828, LOC124904411, H2AC21, ENSG00000238279, PMVK, AL451085.1, PBXIP1, SCAMP3, SSR2, LOC105371729, SEMA4A, RHBG, BCAN-AS2, AL592295.4, AL592295.5, HSD17B7, AL359962.3, SCYL3, KLHL20, CRYZL2P, TSEN15, NIBAN1,
KCNT2, GPR37L1, SYT2, LINC01353, ENSG00000288925, GOLT1A, MDM4, SLC60A1, RAB29, AC119673.1, AVPR1B, AVPR1B-DT, ENSG00000203709, LAMB3, TRAF5, LINC00467, ENSG00000287033, ANGEL2, TGFB2, ENSG00000232480, SLC30A10, MTARC2, MTARC1, ENSG00000286231, SUSD4,
FBXO28, ENSG00000270598, TRIM17, H2BC27P, GNPAT, FSAF1, PCNX2, ENSG00000251508, ENSG00000289305, TARBP1, GPR137B, FMN2, AL359764.2, TFB2M, CNST, AL390860.1, LOC102724446, SH3BP5L, MIR3124, ZNF692, GTPBP4, AL359878.1, TASOR2, IL15RA, RBM17,
MINDY3, CACNB2, LINC02643, MIR1915HG, PRTFDC1, AL512598.1, ENSG00000285859, MYO3A, GAD2, RAB18, RNU6-1067P, ENSG00000241621, BMS1, WASHC2C, ENSG00000290460, DRGX, WASHC2A, WASHC2EP, LOC107984236, ADO, AC067751.1, ATOH7, DNA2, TET1, ADAMTS14,
CHST3, SEC24C, LOC124902453, ZMIZ1, ENSG00000226659, AL157893.2, AL138767.1, PAPSS2, ATAD1, CFL1P1, STAMBPL1, FGFBP3, BTAF1, IDE, PLCE1, CC2D2B, SLIT1, PGAM1, HOGA1, ENSG00000249967, PYROXD2, PAX2, AS3MT, INA, SH3PXD2A,
ENSG00000233547, ATRNL1, LOC107984273, HSPA12A, FAM204A, LINC00867, TIAL1, SEC23IP, PLPP4, WDR11, WDR11-DT, NSMCE4A, HTRA1, ENSG00000285955, C10orf88, EEF1AKMT2, ENSG00000258539, AL451069.2, ENSG00000226900, ADGRA1, MIR202HG, MIR202, CALY, CYP2E1, TMEM80,
LINC02688, MUC5B, MIR6744, MOB2, MRGPRG-AS1, TPP1, AC091564.6, STK33, KC877392.1, USP47, ENSG00000256206, C11orf58, ENSG00000290957, ABCC8, ENSG00000287898, KCNC1, KCNA4, ENSG00000281880, ENSG00000278822, KIAA1549L, SLC1A2, SLC1A2-AS2, PAMR1, TRIM44, COMMD9,
C11orf96, EXT2, MIR4487, KBTBD4, NDUFS3, SLC43A3, YPEL4, FAM111A-DT, LOC100422399, TMEM109, TMEM109-DT, VWCE, TMEM216, ASRGL1, AP003306.2, CHRM1, KCNK4, KCNK4-CATSPERZ, BATF2, ENSG00000270775, ZNHIT2, AP003068.3, ENSG00000278952, SPDYC, POLA2,
ENSG00000285816, AP000944.6, ENSG00000275948, FAUP4, KCNK7, SART1, TMEM151A, B4GAT1, B4GAT1-DT, AP001107.5, ENSG00000250105, RBM4, AP001885.3, CLCF1, ENSG00000256514, CARNS1, CDK2AP2, ENSG00000289343, LRP5, GAL, CPT1A, MRGPRF, ANO1, ALG1L9P, CLPB,
WNT11, AP003119.3, RAB30-DT, ME3, NAALAD2, CEP295, MAML2, CUL5, AP003307.1, BTG4, MIR34B, NCAM1-AS2, DRD2, ZBTB16, IFT46, NLRX1, ENSG00000289553, TBCEL, ENSG00000271022, LOC124900305, VWA5A, DDX25, KCNJ5, TMEM45B, B3GAT1,
B3GAT1-DT, NINJ2, NINJ2-AS1, ENSG00000151067, ENSG00000246627, ENSG00000256902, PRMT8, THCAT155, CCND2, ENSG00000285901, DYRK4, AC005906.2, ANO2, ACRBP, ING4, AC125494.1, PIANP, GNB3, MIR200C, CLSTN3, LOC100419928, NECAP1, ENSG00000279865, ENSG00000214826, LOC374443,
SPX, KCNJ8, BMAL2, KLHL42, MANSC4, ERGIC2, TSPAN11, DENND5B-AS1, ADAMTS20, COL2A1, CCDC184, WNT10B, DDN-AS1, ASIC1, GPD1, LETMD1, FIGNL2, ACVRL1, ESPL1, MYG1, MYG1-AS1, HOXC11, HOXC10, ENSG00000251151, ENSG00000273049,
HOXC9, HOXC-AS1, HOXC4, NFE2, PPP1R1A, ENSG00000144785, CNPY2, ATP5F1B, HSD17B6, PRIM1, ZBTB39, COXFA4L2, LOC124902947, DTX3, B4GALNT1, LINC03235, LRIG3, LRIG3-DT, MSRB3, CNOT2, PRANCR, ATXN7L3B, AC025257.1, CAPS2, LIN7A,
PPFIA2, POC1B-GALNT4, USP44, NTN4, AMDHD1, CCDC38, LTA4H, ANKS1B, AC078916.1, EID3, SLC41A2, AC007637.1, CUX2, RPH3A, OAS3, DTX1, SDSL, AC125603.3, LOC105370024, RNU4-1, MSI1, ENSG00000239881, C12orf43, LINC01089, BCL7A,
VPS33A, ENSG00000256861, PITPNM2, LINC00939, LINC02826, FZD10, FZD10-AS1, PIWIL1, MIR6763, P2RX2, ENSG00000238132, FGF9, LOC124903134, LINC00327, ENSG00000273167, CDX2, FLT1, ENSG00000279393, MTUS2, STARD13, SERP2, LCP1, LRRC63, AL137060.3, ENSG00000260992,
ENSG00000203441, POGLUT2, BIVM-ERCC5, NAXD, NAXD-AS1, ENSG00000235280, ENSG00000289354, ANG, RNASE4, ENSG00000259171, ARHGEF40, PPP1R3E, SLC22A17, NGDN, RNU6-8, RPL23AP8, BAZ1A, ENSG00000257520, TRAPPC6B, KLHL28, TOGARAM1, MAP4K5, TMX1, TMEM260, SLC35F4,
RTN1, MNAT1, KCNH5, WDR89, LOC105370532, RAB15, FNTB, ZFYVE26, SLC39A9, ERH, PLEKHD1, ENSG00000275630, RGS6, ENSG00000252839, ENSG00000258376, ACOT1, MLH3, ZDHHC22, CEP128, GALC, FBLN5, CHGA, COX8C, TCL1B, ENSG00000258404,
TRAF3, MIR203A, MIR203B, CRIP1, ENSG00000257341, ENSG00000259098, ENSG00000259425, ENSG00000291163, TUBGCP5, GOLGA6L2, GOLGA6L7, ENSG00000103832, MTMR10, ENSG00000259720, GREM1, AVEN, AQR, RASGRP1, PAK6-AS1, ANKRD63, RPAP1, TMEM62, TRIM69, DUOX1, AC051619.7
